Organism: Homo sapiens
Source: Enrichr library DepMap WG CRISPR Screens Broad CellLines 2019
Set type: genes whose CRISPR knockout reduces the fitness of a cancer cell line
Resource: https://depmap.org/

Genes (294):
ABCB10, ABCG1, ACD, ACLY, ADCY3, ADNP, ADSS2, ALDH18A1, ANKS6, APOC1, ARHGAP23, ATG4B, ATIC, ATMIN, ATP5MG, ATP5MK, ATP6V0D1, BCCIP, BCL2L2, BET1, BOLA2, BRAT1, BRD2, BRD8, BRPF1,
C12orf56, C17orf58, CAD, CAMLG, CBFB, CBLN1, CCDC106, CCDC88B, CCNC, CCP110, CDK4, CDRT15P3, CDYL, CEACAM6, CEBPB, CENPP, CEP295, CEP55, CEP97, CHLSN, CHTF18, CHTOP, CITED2, CLK2, CLPS,
CNP, CNPY2, CNTNAP1, CNTROB, COMMD8, COPS9, COX4I1, CPT1B, CRTC3, CSDE1, CSH2, CTAGE9, CTU1, CYFIP1, CYP1A2, CYP27B1, DAZAP1, DDI2, DFFB, DHX38, DIDO1, DLX3, DMKN, DNAJB6, DND1,
DNMT1, DPY30, EEF1E1, EFR3A, ELOA, ELP4, EMSY, EPC2, EPS8L3, ESRRA, ETAA1, ETV6, FBXW12, FH, FPGS, FURIN, GART, GLRX3, GOLGA6B, GON4L, GPR132, GSTM4, GTF2H2, H2AC14, H2BC18,
H3-3B, H3-5, HCRTR1, HIF1AN, HNRNPA1L2, HNRNPA2B1, HOMER3, HOXB13, HOXC4, HOXD13, HS6ST1, ICMT, IER3IP1, IFNLR1, IGF1R, IGF2BP1, IMPA2, IMPDH1, INS, INTS12, IRS2, JMY, KBTBD2, KCNJ4, KCNK4,
KMT5A, KRTAP10-9, KRTAP4-3, KRTAP4-7, KRTAP4-8, KRTAP9-8, KRTDAP, KXD1, LARP1, LEMD2, LIG1, LSM10, LST1, LUC7L2, MAEA, MAFK, MAP2K2, MBD6, MDM2, MED15, MED24, MEN1, MICOS13, MOK, MPHOSPH6,
MPP3, MRGPRX1, MRPL37, MRPS28, MSRB1, MTHFD1, NAGLU, NAMPT, NDUFA5, NIPAL2, NIPBL, NMNAT1, NPM3, NRBF2, NUDT16L1, NWD1, OGDH, OR4N2, OR4N4, OSBP, OST4, PAICS, PALB2, PCED1B, PCM1,
PCNT, PCOLCE, PDCD6IP, PDCL, PDK2, PDS5A, PDSS1, PDXK, PEF1, PFAS, PGM3, POC1A, POLE3, POLR1G, PRCC, PRP4K, PRR15L, PRR22, PSAT1, PSME2, PTP4A2, PTPRU, PUS1, QRICH1, QSOX2,
RAC3, RANBP3, RARRES2, RBM15, RBM23, RBM4, RFK, RNF103, RPIA, RPL13A, RUNX3, SAA2, SAMD14, SAP130, SBNO2, SCAF4, SCRT1, SCYL1, SEMA6B, SEPHS1, SERF2, SFR1, SGPP1, SHMT2, SLBP,
SLC20A1, SLC25A28, SLC39A10, SLC3A2, SLC7A1, SLX9, SMIM7, SMUG1, SNRPB2, SP2, SP5, SPDYE1, SPICE1, SPPL2C, SREK1, SRSF5, ST20, SUDS3, TAF1A, TBL1XR1, TDP2, TFAP4, TIGD1, TK1, TLK2,
TMEM127, TMEM167A, TMT1A, TREML2, TRIM11, TSC22D2, TSPOAP1, TTF1, TUBB4A, TWF1, TYMS, UBE2J2, UBE2O, UBE2Z, UBE3D, UBE4B, UBQLN1, UCN, UMPS, USE1, USH1G, USP17L5, UVRAG, UXS1, VKORC1L1,
WASHC3, WBP1L, WDR59, WDR83, WDR88, WHAMM, XRCC1, XRCC4, YAF2, YJEFN3, YTHDF2, ZACN, ZBTB7A, ZDHHC11, ZMYM4, ZNF133, ZNF335, ZNF593, ZZZ3

Set: TC-205
